Organism: Rattus norvegicus
Source: Alliance of Genome Resources disease annotations
Evidence codes: IEA electronic annotation

Associated genes (1):
- Polr1c (RNA polymerase I and III subunit C): implicated via orthology, IEA based on POLR1C (Hsa)

Disease: Treacher Collins syndrome 3
A Treacher Collins syndrome that has material basis in compound heterozygous mutation in the POLR1C gene on chromosome 6p21.
Identifier: DOID:0080791
Synonyms: Mandibulofacial Dysostosis, Treacher Collins Type, Autosomal Recessive; TCS3
Parent terms: is a autosomal recessive disease; is a Treacher Collins syndrome
